Organism: Mus musculus
Source: MSigDB 2026.2.Mm, GO biological process

Members (16):
- Aldh6a1 (aldehyde dehydrogenase family 6, subfamily A1)
- Cad (carbamoyl-phosphate synthetase 2, aspartate transcarbamylase, and dihydroorotase)
- Cmpk1 (cytidine/uridine monophosphate kinase 1)
- Cps1 (carbamoyl-phosphate synthetase 1)
- Ctps1 (cytidine 5'-triphosphate synthase 1)
- Ctps2 (cytidine 5'-triphosphate synthase 2)
- Dhodh (dihydroorotate dehydrogenase)
- Dpyd (dihydropyrimidine dehydrogenase)
- Dpys (dihydropyrimidinase)
- Mapk1 (mitogen-activated protein kinase 1)
- Mtor (mechanistic target of rapamycin kinase)
- Shmt1 (serine hydroxymethyltransferase 1 (soluble))
- Tet2 (tet methylcytosine dioxygenase 2)
- Tymp (thymidine phosphorylase)
- Tyms (thymidylate synthase)
- Umps (uridine monophosphate synthetase)

Set: GOBP_PYRIMIDINE_NUCLEOBASE_METABOLIC_PROCESS
pyrimidine nucleobase metabolic process
Exact source: GO:0006206
